# Methylmalonic acidemia

Organism: Homo sapiens
Source: Enrichr library Jensen DISEASES
Set type: genes associated with a disease
Resource: http://diseases.jensenlab.org/

Genes (30):
ABCD4, ACAD8, ACADL, ACADM, ACADVL, ACSF3, ALDH6A1, CBL, CD320, CTH, HMGCL, KCTD10, LMBRD1, MCEE, MLYCD, MMAA, MMAB, MMACHC, MMD, MMUT, MTHFD1, MTR, MTRR, MVK, PCCB,
SLC25A13, SMOC1, SUCLA2, SUCLG1, TCN2
